tin protoporphyrin IX
Homo sapiens, Harmonizome dataset CTD Gene-Chemical Interactions

Link: http://ctdbase.org/detail.go?type=chem&acc=C032628
Set type: chemical
Association: gene-chemical associations by manual literature curation
Measurement: association by literature curation

Genes (27):
- ADIPOQ (adiponectin, C1Q and collagen domain containing)
- BCL2L1 (BCL2 like 1)
- CASP3 (caspase 3)
- CASP8 (caspase 8)
- CCL2 (C-C motif chemokine ligand 2)
- COL2A1 (collagen type II alpha 1 chain)
- COX4I1 (cytochrome c oxidase subunit 4I1)
- FASLG (Fas ligand)
- HMOX1 (heme oxygenase 1)
- HMOX2 (heme oxygenase 2)
- IFNG (interferon gamma)
- IL1B (interleukin 1 beta)
- IL6 (interleukin 6)
- MAPK1 (mitogen-activated protein kinase 1)
- MAPK3 (mitogen-activated protein kinase 3)
- MPO (myeloperoxidase)
- NDUFB8 (NADH:ubiquinone oxidoreductase subunit B8)
- NFE2L2 (NFE2 like bZIP transcription factor 2)
- NOS2 (nitric oxide synthase 2)
- PDGFB (platelet derived growth factor subunit B)
- PTGS2 (prostaglandin-endoperoxide synthase 2)
- SERPINE1 (serpin family E member 1)
- SPP1 (secreted phosphoprotein 1)
- TGFB1 (transforming growth factor beta 1)
- TNF (tumor necrosis factor)
- UQCRC1 (ubiquinol-cytochrome c reductase core protein 1)
- VEGFA (vascular endothelial growth factor A)
